Organism: Homo sapiens
Source: ChEA3 tissue library, retina
Content: genes co-expressed with the factor in samples of this tissue

Co-expressed genes (300):
ZNF260, ZNF227, ZNF180, ZNF211, ZNF417, ZNF627, ZNF606, ZNF737, ZNF461, ZNF443, ZNF491, ZNF841, ZNF781, ZNF253, ZNF146, RBM39, LTN1, ZNF776, ZNF175, CRNKL1, TTC3, PAFAH1B1, KDM6A, ZFP30, SPIN3,
ZNF24, DPY19L3, ZNF45, ZNF763, C21orf91, ZIK1, CARD8, ZNF350, ZNF550, ZNF254, ZNF708, ZNF134, ZNF558, SUGP2, OFD1, GABPA, RAB11FIP1P1, DDX17, ZNF136, ZNF551, PAXBP1, ZNF528, ZNF586, ZNF337, ZNF607,
ZNF304, HMGN1, ZNF181, MBTD1, ZFP1, ZNF420, CRKL, BRWD3, ZNF154, ZNF397, ZNF711, ZNF160, YPEL1, ZMAT1, ZNF133, GPRASP3, ZSWIM3, POLI, LRRC37B, ZNF565, SMAD4, ZNF507, POLR3F, MSL1, RBMX,
ZNF700, SS18L1, SRSF6, ZNF559, SON, ZNF302, SPIN4, LUC7L3, SPAG9, INTS6L, PRPSAP2, TCP11X2, ATRX, ZNF594, CEP95, ZNF738, ZNF559-ZNF177, NEXMIF, CECR2, COIL, EWSR1, CTD-3018O17.5, ZNF547, ZIC3, ZNF222,
ZNF329, MAGEE2, CASC3, PAK5, CTC-325H20.7, ADNP, ZNF266, RAB28P5, ZNF833P, ZNF671, CH17-258A22.4, DCTN5, MORC3, ZKSCAN2, RELCH, DLG3, RP5-981L23.2, WSB1, SMIM17, BNIP3P9, MMD, KIAA0753, MTMR4, DNAAF9, ZBTB33,
VN1R108P, SMARCE1, ZNF404, ZNF20, ZNF137P, HDX, ZNF616, DDX5, RBM12, DCAF7, ZNF577, ZNF230, ZNF132, PCDH19, ZSCAN29, VEZF1, CBX1, KIZ, OGT, ZNF235, SEZ6L, NINL, ULK2, NXF2B, PJA1,
TMEM170A, ZNF709, ZNF780B, NUDT11, RP3-389A20.5, ZCCHC18, RP11-242D8.2, TP53BP1, DNMT3B, DYRK1A, ZFP90, MSI2, ZNF532, ZNF182, UBA2, CCP110, GABPB1, THOC2, ANP32A, PAK3, ELP2, HTATSF1, THOC1, SCML2P2, ZNF682,
ARK2C, RPAIN, SYNRG, RP11-255H23.2, MID1, ZNF334, RP11-420K14.3, RP4-669P10.19, CDH20, TMEM121B, ZNF69, ZFP3, GTF2IP4, RTL5, ZNF207, NHS, CTPS2, ZNF790, MAGOH2P, ZNF649, GOLGA6L9, NCBP3, ZNF43, RSPH14, RP11-835E18.4,
RHOT1, AC006116.22, MTMR3, ARMCX5, ZNF615, ZCCHC12, IREB2, ZNF614, RALGAPA2, CBFA2T2, ZNF610, HNRNPA2B1, CTC-360J11.4, ZNF433, IPO5P1, FMR1, KCTD15, BRWD1, PCYT1B, RPL7AP10, ZNF599, PKNOX1, PHF6, AC074141.3, MKS1,
CTD-2542C24.3, PIK3C3, ZNF846, RRN3P1, ZNF418, ASXL3, DACH2, ZNF30, NUDT21, TRAPPC13P1, NAPSA, HEATR6, WNK3, ZNF285BP, SLC7A3, HSDL1, NCOA5, PCMTD2, CRYZL1, PPM1D, RP11-258C19.4, CHD2, TCEAL7, PIAS1, RTL6,
MTCYBP21, RBBP9, ZNF570, RP11-266L9.6, ZNF83, VN1R83P, MIS12, ZNF778, ZNF543, DGCR8, ZNF792, ZSCAN2, INSM1, HNRNPA3, ZNF286A, TEX14BP, SRSF5, ARMCX1, RRAGB, ZNF587, RBM41, TM2D3, MUM1, MYEF2, RBBP6,
EIF4G2, SRRD, RFX7, RABEP1, ZNF567, CTD-2027I19.2, UBXN7, FAM217B, CHD6, PREX1, VN1R107P, VSTM2B, RBL2, TTLL9, STX16-NPEPL1, GPRASP2, CYP2D6, GSE1, SEPTIN3, NPEPPS, ZNF324, NREP, RNFT1, ZNF285, PIP4K2B

Transcription factor: ZNF112 (zinc finger protein 112)
